Organism: Homo sapiens
Source: KEA3, PhosD.All library
Content: substrates predicted by PhosD

Predicted substrates (342):
ABL1, ADNP, AHR, AIP, AIRE, ANAPC10, ANAPC2, ANAPC4, ANAPC5, ANAPC7, ANKRD28, AP1B1, AP2B1, AP3B1, AP4B1, APC, APLF, APTX, ARFGEF1, ARID2, ARIH2, ATM, BARD1, BAZ1B, BCAR1,
BLM, BMI1, BRCA1, BRD7, BRWD1, BTRC, BUB3, CAND1, CDC16, CDC20, CDC23, CDC27, CDC5L, CDC6, CDKN2A, CDX2, CENPS, CENPT, CHD1L, CHD4, CHD6, CHD7, CHEK2, CHFR, CIAO1,
COP1, CREBBP, CRK, CTNNB1, CTNNBL1, CUL1, CUL2, CUL3, CUL4A, CUL4B, CUL5, DBNL, DDX17, DDX23, DDX24, DDX39A, DDX5, DEAF1, DHX38, DHX9, DNAJC2, DNMT3A, DPF1, DPF2, DPF3,
E2F1, EED, EIF2A, EIF2AK4, EIF4A3, ELAVL1, EP300, EPAS1, EPS8L1, ERG, ETS1, EWSR1, FANCG, FANCL, FANCM, FBXO6, FBXW2, FBXW5, FBXW8, FGR, FHL1, FKBP4, FKBP5, FOXO1, FYN,
GEMIN5, GNB1, GNB5, GRB2, H1-1, H1-2, H2AC11, H2AC18, H2AC20, H2AC6, H2AX, H2BC17, H2BC21, H3-3A, H3-4, H3C1, H3C13, H4C16, HAND1, HAND2, HCK, HDAC6, HMGB1, HMGB3, HNRNPC,
HNRNPF, HSF1, HSF2, HSF4, IFIT1, IFIT3, ILK, ING1, IPO7, IRF3, IRF5, IRF7, KDM1A, KDM5B, KDM6A, KMT2A, KPNA2, KPNA3, KPNB1, LASP1, LCK, LIG3, LIMS1, LIN28A, LIN28B,
LRRK2, LRSAM1, LYN, MAP3K1, MCM2, MCM5, MCM6, MCPH1, MDC1, MDM4, MKRN3, MLX, MLXIP, MLXIPL, MMS19, MNAT1, MNT, MXD1, MXD4, MYB, MYBBP1A, MYBL1, MYC, MYEF2, MYF6,
MYOD1, MYOG, MYRF, NASP, NBN, NCAPG, NCK1, NCOA1, NCOR1, NEBL, NEDD9, NEUROG2, NF1, NFKB1, NFKB2, NFKBIB, NFX1, NONO, NOTCH1, NSD2, NUCLEOLIN, PA2G4, PABPC1, PABPN1, PACSIN2,
PACSIN3, PALS2, PAN2, PARP1, PAX6, PAX8, PAXIP1, PBRM1, PBX1, PHF10, PHF8, PIAS4, PIK3R1, PLCG1, PML, PNKP, POLL, POT1, POU2F1, POU5F1, PPARGC1A, PPIA, PPIB, PPIL1, PPP1R13L,
PPP2R1A, PPP2R1B, PPP2R5A, PPP5C, PRKDC, PSMD2, RAD18, RAD23A, RAE1, RANBP2, RAVER1, RBBP4, RBFOX1, RBM48, RBPJ, RCHY1, RCOR1, RECQL4, RECQL5, REL, RELA, RELB, RIF1, RIGI, RNF146,
RNF2, RNF20, RNF34, RNF40, RPA1, RPA2, RPA3, RPH3AL, RUNX1, RYBP, SF3B1, SGTA, SHPRH, SIM2, SMAD2, SMAD3, SMAD4, SMARCA2, SMARCA4, SMARCAD1, SMARCC1, SMARCC2, SMARCD1, SMARCD2, SMARCD3,
SMARCE1, SOX2, SP100, SRC, SREBF2, SREK1, SRSF1, SRSF2, SRSF3, SSB, SSRP1, STAT1, STAT2, STAT3, STAT5A, TAF9, TARDBP, TBL1XR1, TBX5, TCF3, TERF1, TERF2IP, TES, TFAP4, TOMM70,
TOPBP1, TP53, TP63, TP73, TRAF3, TRAF6, TRIM21, TRIM27, TRIM28, TRIM33, TRIM46, TRIM55, TRIP6, TRRAP, TTK, UBAC1, UBE2A, UBE2C, UBE2D1, UBE2D2, UBE2D3, UBE2I, UBE2O, UBE2S, UBR1,
UBR3, USP49, VAV1, VAV3, WDR5, WDR77, WIPI2, WRAP73, WSB2, XAB2, XIAP, XPO1, XPOT, ZDHHC17, ZEB1, ZHX1, ZMYND8

Kinase: BUB1 (BUB1 mitotic checkpoint serine/threonine kinase)
